Gene set: regulation of neuron death (GO:1901214)
Species: Danio rerio
Database: FishEnrichr library GO Biological Process GeneRIF Predicted zscore
Set type: genes predicted for the term from their co-expression with genes already linked to it

Genes (77):
- ar (androgen receptor)
- dio1 (iodothyronine deiodinase 1)
- kitlga (kit ligand a)
- csf3a (colony stimulating factor 3 (granulocyte) a)
- met (MET proto-oncogene, receptor tyrosine kinase)
- mafba (MAF bZIP transcription factor Ba)
- cldn15lb (claudin 15-like b)
- jdp2b (Jun dimerization protein 2b)
- ccbe1 (collagen and calcium binding EGF domains 1)
- osbpl2b (oxysterol binding protein-like 2b)
- myo1ea (myosin IEa)
- igfbp1a (insulin like growth factor binding protein 1a)
- slco1d1 (solute carrier organic anion transporter family, member 1D1)
- shbg (sex hormone-binding globulin)
- dlx4b (distal-less homeobox 4b)
- igf1 (insulin like growth factor 1)
- rbp4 (retinol binding protein 4, plasma)
- stk36 (serine/threonine kinase 36 (fused homolog, Drosophila))
- plxnb2a.1 (plexin b2a, tandem duplicate 1)
- p2rx4a (purinergic receptor P2X, ligand-gated ion channel, 4a)
- optn (optineurin)
- mavs (mitochondrial antiviral signaling protein)
- slc16a7 (solute carrier family 16 member 7)
- tm4sf5 (transmembrane 4 L six family member 5)
- pgrmc1 (progesterone receptor membrane component 1)
- lnx2b (ligand of numb-protein X 2b)
- mthfd1b (methylenetetrahydrofolate dehydrogenase (NADP+ dependent) 1b)
- gna12a (G protein subunit alpha 12a)
- tspan36 (tetraspanin 36)
- tmem234 (transmembrane protein 234)
- cxadr (CXADR cell adhesion molecule)
- manf (mesencephalic astrocyte-derived neurotrophic factor)
- leg1.1 (liver-enriched gene 1, tandem duplicate 1)
- kcng4b (potassium voltage-gated channel modifier subfamily G member 4b)
- slc26a2 (solute carrier family 26 member 2)
- tfa (transferrin-a)
- park7 (parkinson protein 7)
- elovl2 (ELOVL fatty acid elongase 2)
- dlx5a (distal-less homeobox 5a)
- tnfrsf1a (tumor necrosis factor receptor superfamily, member 1a)
- foxa2 (forkhead box A2)
- eepd1 (endonuclease/exonuclease/phosphatase family domain containing 1)
- hsd17b4 (hydroxysteroid 17-beta dehydrogenase 4)
- cd164 (CD164 molecule, sialomucin)
- pllp (plasmolipin)
- ildr1b (immunoglobulin like domain containing receptor 1b)
- ghrb (growth hormone receptor b)
- rap1b (RAP1B, member of RAS oncogene family)
- tm4sf4 (transmembrane 4 L six family member 4)
- aldh1l1 (aldehyde dehydrogenase 1 family, member L1)
- igfbp2a (insulin like growth factor binding protein 2a)
- f10 (coagulation factor X)
- sdc2 (syndecan 2)
- leg1.2 (liver-enriched gene 1, tandem duplicate 2)
- cisha (cytokine inducible SH2 containing protein a)
- abcc4 (ATP binding cassette subfamily C member 4 (PEL blood group))
- gpx4a (glutathione peroxidase 4a)
- aldh7a1 (aldehyde dehydrogenase 7 family, member A1)
- ihha (Indian hedgehog signaling molecule a)
- esr2b (estrogen receptor 2b)
- tfr2 (transferrin receptor 2)
- cdo1 (cysteine dioxygenase, type I)
- sigirr (single immunoglobulin and toll-interleukin 1 receptor (TIR) domain)
- agt (angiotensinogen)
- dio2 (iodothyronine deiodinase 2)
- myo1b (myosin IB)
- igf2a (insulin like growth factor 2a)
- fgf19 (fibroblast growth factor 19)
- hamp (hepcidin antimicrobial peptide)
- esr2a (estrogen receptor 2a)
- apoa4b.1 (apolipoprotein A4 b, tandem duplicate 1)
- nr1h3 (nuclear receptor subfamily 1, group H, member 3)
- irf3 (interferon regulatory factor 3)
- angptl3 (angiopoietin like 3)
- slc31a1 (solute carrier family 31 member 1)
- scinla (scinderin like a)
- slc7a7 (solute carrier family 7 member 7)
